# UDP biosynthetic process

Organism: Mus musculus
Source: Gene Ontology annotations
Aspect: biological process
Evidence codes: IBA biological aspect of ancestor; IDA direct assay; IEA electronic annotation; IMP mutant phenotype; ISO sequence orthology

The chemical reactions and pathways resulting in the formation of UDP, uridine (5'-)diphosphate.

Genes annotated directly (5):
- Cad (carbamoyl-phosphate synthetase 2, aspartate transcarbamylase, and dihydroorotase): involved in, IEA; ISO PMID:25678555
- Cmpk1 (cytidine/uridine monophosphate kinase 1): involved in, IBA; ISO; ISO PMID:11912132
- Ak9 (adenylate kinase 9): involved in, IBA
- Dhodh (dihydroorotate dehydrogenase): involved in, IMP PMID:30449682; IMP PMID:6249586
- Umps (uridine monophosphate synthetase): involved in, IDA PMID:2419341; IMP PMID:6154574

Identifier: GO:0006225
Synonyms: UDP anabolism; UDP biosynthesis; UDP formation; UDP synthesis
Parent terms: is a pyrimidine ribonucleoside diphosphate biosynthetic process; is a pyrimidine ribonucleotide biosynthetic process; is a UDP metabolic process
